# U2 snRNP

Organism: Drosophila melanogaster
Source: Gene Ontology annotations
Aspect: cellular component
Evidence codes: IBA biological aspect of ancestor; IDA direct assay; IEA electronic annotation; ISS sequence or structural similarity

A ribonucleoprotein complex that contains small nuclear RNA U2, a heptameric ring of Sm proteins, as well as several proteins that are unique to the U2 snRNP, most of which remain associated with the U2 snRNA both while the U2 snRNP is free or assembled into a series of spliceosomal complexes.

Genes annotated directly (15):
- snRNA:U2:34ABc (small nuclear RNA U2 at 34AB c): part of, IEA; ISS PMID:10908584
- Sf3b1 (Splicing factor 3b subunit 1): part of, IBA; IEA; ISS PMID:10908584
- Sf3b2 (Splicing factor 3b subunit 2): part of, IBA; ISS PMID:10908584
- snRNA:U2:34ABa (small nuclear RNA U2 at 34AB a): part of, IEA; ISS PMID:10908584
- Sf3b5 (Splicing factor 3b subunit 5): part of, IDA PMID:27185460; IBA
- snRNA:U2:14B (small nuclear RNA U2 at 14B): part of, IEA; ISS PMID:10908584
- snf (sans fille): part of, ISS PMID:10908584
- snRNA:U2:38ABb (small nuclear RNA U2 at 38AB b): part of, IEA; ISS PMID:10908584
- Sf3a2 (Splicing factor 3a subunit 2): part of, IBA; ISS PMID:10908584
- Sf3b3 (Splicing factor 3b subunit 3): part of, IDA PMID:27185460; IBA; ISS PMID:10908584
- noi (noisette): part of, IBA; ISS PMID:10908584
- Spx (Spliceosomal protein on the X): part of, IBA; ISS PMID:10908584
- snRNA:U2:34ABb (small nuclear RNA U2 at 34AB b): part of, IEA; ISS PMID:10908584
- Sf3a1 (Splicing factor 3a subunit 1): part of, IBA; ISS PMID:10908584
- snRNA:U2:38ABa (small nuclear RNA U2 at 38AB a): part of, IEA; ISS PMID:10908584

Genes annotated directly: part of, IBA (10):
- barc (barricade)
- CG10466 (uncharacterized protein)
- Phf5a (PHD finger protein 5a)
- SmB (Small ribonucleoprotein particle protein SmB)
- SmD1 (Small ribonucleoprotein particle protein SmD1)
- SmD2 (Small ribonucleoprotein particle protein SmD2)
- SmD3 (Small ribonucleoprotein particle protein SmD3)
- SmE (Small ribonucleoprotein particle protein SmE)
- SNRPG (Small nuclear ribonucleoprotein G)
- U2A (U2A)

Identifier: GO:0005686
Synonyms: snRNP U2
Parent terms: is a spliceosomal snRNP complex
